# Bifid distal phalanx of the thumb

Organism: Homo sapiens
Source: Human Phenotype Ontology gene annotations

Partial duplication of the distal phalanx of the thumb. Depending on the severity, the appearance on x-ray can vary from a notched phalanx (the duplicated bone is almost completely fused with the phalanx) to a partially fused appearance of the two bones.

Genes with this phenotype in their diseases (6):
- KIF7 (kinesin family member 7): acrocallosal syndrome (OMIM:200990)
- PAH (phenylalanine hydroxylase): Maternal phenylketonuria syndrome (ORPHA:2209, very rare)
- DVL1 (dishevelled segment polarity protein 1): autosomal dominant Robinow syndrome 2 (OMIM:616331, 2/3)
- FLVCR1 (FLVCR choline and heme transporter 1): neurodevelopmental disorder with microcephaly, absent speech, and hypotonia (OMIM:621060, 1/1)
- CANT1 (calcium activated nucleotidase 1): Desbuquois dysplasia 1 (OMIM:251450)
- PPP2R3C (protein phosphatase 2 regulatory subunit B''gamma): gonadal dysgenesis, dysmorphic facies, retinal dystrophy, and myopathy (OMIM:618419, 1/4)

Identifier: HP:0009611
Synonyms: Bifid distal phalanx of thumb; Bifid terminal phalanges of thumbs; Bifid thumb distal phalanx; Incipient distal thumb phalanx duplication; Notched outermost bone of the thumb; Notched outermost bone of thumb
Parent terms: is a Duplication of the distal phalanx of the thumb; is a Partial duplication of thumb phalanx; is a Partial duplication of the distal phalanges of the hand
